chromosome segregation
Candida dubliniensis CD36, Gene Ontology annotations

The process in which genetic material, in the form of chromosomes, is organized into specific structures and then physically separated and apportioned to two or more sets. In eukaryotes, chromosome segregation begins with the condensation of chromosomes, includes chromosome separation, and ends when chromosomes have completed movement to the spindle poles.

Identifier: GO:0007059
Synonyms: chromosome division
Parent terms: is a cell cycle process
Child terms with annotated genes: spindle assembly (8); chromosome separation (2); nuclear chromosome segregation (36)
Aspect: biological process
Evidence codes: IEA electronic annotation

Genes annotated directly (2):
- CD36_31230 (uncharacterized protein): acts upstream of or within, IEA
- CD36_01010 (uncharacterized protein): acts upstream of or within, IEA

Further genes annotated to more specific terms (36):
- AFL1 (inositol polyphosphate kinase)
- ASK1 (Ask1p)
- BRN1 (condensin subunit)
- BUB1 (protein kinase)
- CD36_10560 (microtubule-binding protein)
- CD36_27700 (kinetochore-associated Ndc80 complex subunit)
- CD36_27820 (E1 ubiquitin-activating protein)
- CD36_32280 (uncharacterized protein)
- CD36_34770 (uncharacterized protein)
- CD36_45000 (anaphase promoting complex subunit)
- CD36_46680 (cohesin-loading factor complex subunit)
- CD36_71660 (MIND complex subunit)
- CDC14 (phosphoprotein phosphatase)
- CDC23 (anaphase promoting complex subunit)
- CDC28 (cyclin-dependent serine/threonine-protein kinase)
- CDC5 (polo kinase)
- CLB2 (B-type cyclin)
- CLB4 (B-type cyclin)
- CMD1 (calmodulin)
- HHT2 (histone)
- HHT21 (Hht21p)
- HRR25 (serine/threonine protein kinase)
- HSK3 (Hsk3p)
- HTA1 (Hta1p)
- IPL1 (aurora kinase)
- KAR3 (Kar3p)
- MCD1 (kleisin alpha)
- NUF2 (kinetochore-associated Ndc80 complex subunit)
- PDS5 (Pds5p)
- PPH21 (phosphoprotein phosphatase 2A catalytic subunit)
- SPC34 (Spc34p)
- SPC98 (Spc98p)
- SPO11 (Spo11p)
- TOP2 (DNA topoisomerase 2)
- TPD3 (protein phosphatase 2A structural subunit)
- TUB4 (gamma-tubulin)
